Organism: Rattus norvegicus
Source: Gene Ontology annotations
Aspect: molecular function
Evidence codes: EXP inferred from experiment; IBA biological aspect of ancestor; IDA direct assay; IEA electronic annotation; ISO sequence orthology; ISS sequence or structural similarity

Genes annotated directly (9):
- Acsbg2 (acyl-CoA synthetase bubblegum family member 2): enables, IEA; ISS; ISO
- Acsl1 (acyl-CoA synthetase long-chain family member 1): enables, IDA PMID:28209804; IEA; IBA
- Acsl3 (acyl-CoA synthetase long-chain family member 3): enables, IDA PMID:28209804; EXP PMID:8663269; IEA
- Acsl4 (acyl-CoA synthetase long-chain family member 4): enables, IDA PMID:28209804; IEA; IBA; ISO
- Acsl5 (acyl-CoA synthetase long-chain family member 5): enables, IDA PMID:28209804; IEA; IBA
- Acsl6 (acyl-CoA synthetase long-chain family member 6): enables, IDA PMID:28209804; IEA; IBA
- Slc27a1 (solute carrier family 27 member 1): enables, IEA
- Slc27a2 (solute carrier family 27 member 2): enables, IEA; ISS
- Slc27a4 (solute carrier family 27 member 4): enables, IEA

GO term: arachidonate-CoA ligase activity
Catalysis of the reaction: arachidonate + ATP + CoA = AMP + arachidonoyl-CoA + diphosphate + H+.
Identifier: GO:0047676
Parent terms: is a long-chain fatty acid-CoA ligase activity
